TCP1
Saccharomyces cerevisiae, YeastEnrichr library PPI Hubs BioGRID 2018

Set type: interaction partners of the named gene

Genes (69):
- ACT1 (actin)
- ARL6IP1
- BFR1 (Bfr1p)
- BRE5 (Bre5p)
- BUL2 (ubiquitin-ubiquitin ligase BUL2)
- CAF4 (Caf4p)
- CCT2 (chaperonin-containing T-complex subunit CCT2)
- CCT3 (chaperonin-containing T-complex subunit CCT3)
- CCT6 (chaperonin-containing T-complex subunit CCT6)
- CDC20 (ubiquitin-protein transferase activating protein CDC20)
- CDC28 (cyclin-dependent serine/threonine-protein kinase CDC28)
- CDC55 (protein phosphatase 2A regulatory subunit CDC55)
- CEP44
- CMR1 (Cmr1p)
- CRN1 (coronin)
- CSE4 (centromeric DNA-binding histone H3-like protein CSE4)
- DIG1 (Dig1p)
- DSN1 (MIND complex subunit DSN1)
- ESA1 (NuA4 histone acetyltransferase complex catalytic subunit ESA1)
- ESS1 (peptidylprolyl isomerase ESS1)
- HHT1 (histone H3)
- HHT2 (histone H3)
- HOG1 (mitogen-activated protein kinase HOG1)
- HSP104 (chaperone ATPase HSP104)
- HUA2 (Hua2p)
- IME2 (protein kinase IME2)
- KNS1 (serine/threonine protein kinase KNS1)
- LEM3 (Lem3p)
- MIF2 (Mif2p)
- NUP84 (Nup84p)
- PFS2 (cleavage polyadenylation factor subunit PFS2)
- POP2 (CCR4-NOT core DEDD family RNase subunit POP2)
- PPH3 (phosphoprotein phosphatase PP4 catalytic subunit PPH3)
- PRP40 (snoRNA-splicing protein PRP40)
- PSG1 (Psg1p)
- PWP1 (rRNA-processing protein PWP1)
- RAD24 (Rad24p)
- RAD28 (Rad28p)
- RIO1 (protein kinase RIO1)
- RPD3 (histone deacetylase RPD3)
- RPN1 (proteasome regulatory particle base subunit RPN1)
- RPN11 (proteasome regulatory particle lid subunit RPN11)
- RPT5 (proteasome regulatory particle base subunit RPT5)
- RTG3 (Rtg3p)
- RVB1 (RuvB family ATP-dependent DNA helicase pontin)
- RVB2 (RuvB family ATP-dependent DNA helicase reptin)
- SEC27 (coatomer subunit beta')
- SET1 (histone methyltransferase SET1)
- SGF29 (Sgf29p)
- SIP2 (Sip2p)
- SIT4 (type 2A-related serine/threonine-protein phosphatase SIT4)
- SOF1 (rRNA-processing protein SOF1)
- SP100
- SPB4 (ATP-dependent RNA helicase SPB4)
- SPT8 (SAGA complex subunit SPT8)
- SSB2 (Hsp70 family ATPase SSB2)
- SSSCA1
- STE4 (G protein subunit beta)
- TAF5 (chromatin modification protein)
- TCO89 (Tco89p)
- TIF4631 (translation initiation factor eIF4G)
- TPK1 (cAMP-dependent protein kinase catalytic subunit TPK1)
- UBP3 (mRNA-binding ubiquitin-specific protease UBP3)
- WTM1 (transcriptional modulator)
- WWM1 (Wwm1p)
- YJU2 (mRNA splicing protein YJU2)
- YLR030W (uncharacterized protein)
- YPP1 (Ypp1p)
- ZBTB8A
